coalescence of partially separated nuclei
Schizosaccharomyces pombe, PomBase single-locus phenotype annotations

A cellular process phenotype observed in the vegetative growth phase of the life cycle in which the two DNA masses separated by mitotic anaphase remain linked by the nuclear bridge, and then merge back into a single nucleus.

Identifier: FYPO:0007549
Synonyms: coalescence of partially separated nuclei during vegetative growth
Parent terms: is a abnormal cellular process during vegetative growth; part of abnormal mitosis

Genes whose perturbation gives this phenotype (2):
- imp1 (importin alpha family nuclear import signal receptor adaptor Imp1): imp1delta (deletion, microscopy) PMID:32502403
- apq12 (nuclear membrane organization protein Apq12): apq12delta (deletion, microscopy) PMID:32502403
